# protein localization to mitochondrion

Organism: Mus musculus
Source: Gene Ontology annotations
Aspect: biological process
Evidence codes: IBA biological aspect of ancestor; IC inferred by curator; IDA direct assay; IEA electronic annotation; IGI genetic interaction; IMP mutant phenotype; ISO sequence orthology; ISS sequence or structural similarity

A process in which a protein is transported to, or maintained in, a location within the mitochondrion.

Genes annotated directly (22):
- Prkn (parkin RBR E3 ubiquitin protein ligase): involved in, IMP (has input Mcl1; part of cellular response to oxidative stress) PMID:23858059; ISO; IEA
- Ddit3 (DNA-damage inducible transcript 3): involved in, IDA (has input Bax; part of positive regulation of apoptotic process) PMID:14752510
- Dele1 (DAP3 binding cell death enhancer 1): acts upstream of or within, ISO
- Mtch2 (mitochondrial carrier 2): acts upstream of or within, IMP PMID:20436477; IMP PMID:23744079; IMP (occurs in hematopoietic stem cell) PMID:26219591; IMP (occurs in hematopoietic stem cell; has input Dnm1l) PMID:26219591; 1 more | involved in, IEA
- Mavs (mitochondrial antiviral signaling protein): involved in, IDA PMID:23582325; IEA; ISO
- Dusp21 (dual specificity phosphatase 21): acts upstream of or within, ISS PMID:18385140
- Oma1 (OMA1 zinc metallopeptidase): acts upstream of or within, ISO
- Dnaja1 (DnaJ heat shock protein family (Hsp40) member A1): involved in, ISS; IBA; IEA; ISO
- Tspo (translocator protein): involved in, IMP (has input Sqstm1) PMID:25470454
- Pmpcb (peptidase (mitochondrial processing) beta): involved in, IBA; ISO
- Dusp18 (dual specificity phosphatase 18): acts upstream of or within, ISS PMID:18385140
- Ap3b1 (adaptor-related protein complex 3, beta 1 subunit): acts upstream of or within, IMP PMID:11058094
- Bag1 (BCL2-associated athanogene 1): acts upstream of or within, IMP PMID:16116448
- Rnf186 (ring finger protein 186): involved in, ISS; IBA; IEA; ISO
- Tomm5 (translocase of outer mitochondrial membrane 5): involved in, IC PMID:18331822
- Sarm1 (sterile alpha and HEAT/Armadillo motif containing 1): involved in, IMP (has input Mapk10) PMID:17724133
- Timm8a1 (translocase of inner mitochondrial membrane 8A1): involved in, ISO; IEA
- Dnm1l (dynamin 1-like): acts upstream of or within, IMP PMID:24515348 | involved in, ISO
- Mff (mitochondrial fission factor): involved in, IDA PMID:30059978; ISS; IBA; ISO
- Mgarp (mitochondria localized glutamic acid rich protein): involved in, IDA PMID:19528298
- Chchd4 (coiled-coil-helix-coiled-coil-helix domain containing 4): acts upstream of or within, IMP PMID:24101517
- Immp2l (IMP2 inner mitochondrial membrane peptidase-like (S. cerevisiae)): acts upstream of or within, IGI with SGD:S000004638 PMID:15814844 | involved in, IEA; IBA

Genes annotated directly: involved in, IBA (4):
- Tomm34 (translocase of outer mitochondrial membrane 34)
- Uqcrc1 (ubiquinol-cytochrome c reductase core protein 1)
- Pmpca (peptidase (mitochondrial processing) alpha)
- Immp1l (IMP1 inner mitochondrial membrane peptidase-like (S. cerevisiae))

Genes annotated directly: involved in, ISO (7):
- Pin1 (peptidyl-prolyl cis/trans isomerase, NIMA-interacting 1)
- Tomm20 (translocase of outer mitochondrial membrane 20)
- Pin1rt1 (peptidyl-prolyl cis/trans isomerase, NIMA-interacting 1, retrogene 1)
- Ywhaz (tyrosine 3-monooxygenase/tryptophan 5-monooxygenase activation protein, zeta polypeptide)
- Ppp2r2b (protein phosphatase 2, regulatory subunit B, beta)
- Hk2 (hexokinase 2)
- Bcap31 (B cell receptor associated protein 31)

Genes annotated directly: involved in, ISS; IEA; ISO (5):
- Rala (Ras like proto-oncogene A)
- Trabd (TraB domain containing)
- Fbxo7 (F-box protein 7)
- Isg15 (ISG15 ubiquitin-like modifier)
- Aip (aryl-hydrocarbon receptor-interacting protein)

Genes annotated directly: involved in, IEA; ISO (7):
Fkbp8 Pink1 Eif2ak1 Tomm40 Marchf5 Hk1 Akt1

Further genes annotated to more specific terms (33):
Tomm70a, Oxa1l, Cox18, Mtx1, Timm17a, Timm23, Tmem126a, Tomm40l, Moap1, Timm50, Timm44, Mtx3, Mtch1, Romo1, Grpel1, Hspa4, Tomm20l, Samm50, Dnlz, Grpel2, Pam16, Tomm7, Bax, Timm21, Dnajc15,
Maip1, Timm17b, Mtx2, Bcs1l, Dnajc19, Hsp90aa1, Tomm22, Bid

Identifier: GO:0070585
Synonyms: protein localisation in mitochondrion; protein localization in mitochondrion
Parent terms: is a protein localization to organelle
Child terms with annotated genes: protein import into mitochondrial matrix (24); protein insertion into mitochondrial membrane (17); maintenance of protein location in mitochondrion (5); alpha helical protein insertion into mitochondrial outer membrane (3)
